Organism: Xenopus laevis
Source: Alliance of Genome Resources disease annotations
Evidence codes: IEA electronic annotation

Associated genes (2):
- gosr2.L (golgi SNAP receptor complex member 2 L homeolog): implicated via orthology, IEA based on GOSR2 (Hsa)
- gosr2.S (golgi SNAP receptor complex member 2 S homeolog): implicated via orthology, IEA based on GOSR2 (Hsa)

Further genes annotated to more specific terms (40):
chkb.L col6a2.S dok7.L inpp5k.L fktn.S itga7.L col6a1.L lmna.S pomt1.S b4gat1.L pomgnt1.S large1.S gmppb.S dag1.L pomgnt1.L pomk.L col6a3.S col12a1.S dok7.S chkb.S col12a1.L bet1.L lmna.L dag1.S col6a3.L
selenon.L bet1.S selenon.S lama2.L b3galnt2.L gmppb.L rxylt1.S fkrp.L large1.L pomt2.L pomgnt2.L crppa.L itga7.S col6a2.L col6a1.S

Disease: congenital muscular dystrophy
A muscular dystrophy that is characterized by diminished muscle tone (hypotonia), progressive muscle weakness and degeneration (atrophy), abnormally fixed joints, spinal rigidity, and delays in reaching motor milestones such as sitting or standing unassisted.
Identifier: DOID:0050557
Synonyms: CMD
Parent terms: is a physical disorder; is a muscular dystrophy
Child terms with annotated genes: Walker-Warburg syndrome (18); congenital muscular dystrophy with rapid progression (2); congenital muscular dystrophy with cataracts and intellectual disability (1); megaconial type congenital muscular dystrophy (2); rigid spine muscular dystrophy 1 (2); congenital merosin-deficient muscular dystrophy 1A (1); congenital muscular dystrophy due to integrin alpha-7 deficiency (2); congenital muscular dystrophy due to LMNA mutation (2); congenital myasthenic syndrome 10 (2); muscular dystrophy-dystroglycanopathy (18); Collagen VI-related Myopathy (8)
